# SP in midcingulate cortex

Organism: Homo sapiens
Source: Harmonizome dataset Allen Brain Atlas Prenatal Human Brain Tissue Gene Expression Profiles
Set type: tissue
Association: gene-tissue associations by differential expression of gene across tissues
Measurement: gene expression by microarray

High expression (516):
NUAK1, MUCL1, CBS, SPATA2, TTC9B, LCN9, SLC22A12, TSKU, TMEM201, ADAMTS14, ETV5, HRH2, TP53I11, JMJD7-PLA2G4B, KRT34, NXPH3, ITGB3, WDPCP, SMG6, EPB41L4A, PACSIN2, MYL4, SYNGAP1, DIP2A, SYT6,
SMPD5, DAZL, OR11H6, ASTN2, RPAP1, ANKRD33B, LRRC4, CLRN2, PKDCC, TLE4, GARNL3, XKR8, CIDEA, LINC02877, FRMPD3, DAZ1, CYP26A1, MAFK, SATB1, EIF1AD, LINC00847, ULK3, PHLDB1, FAM184A, RBMXL3,
SLC25A28, HS3ST4, ATP5MC2, SPHK1, ZMIZ1, GRIK3, TMEM178A, PDIA2, SRP14P1, PSORS1C1, DEFB124, SPRY4, NEURL1B, ABCA2, RNF112, PDK2, KRT32, ASPHD2, DELEC1, KLHL30, FXYD2, DNM1, OR1L6, SMCO4, HCFC1,
HECA, DHRS9, KRT33B, RPRML, PPP1R1B, KCNA1, KCNG1, IL17F, H2AJ, BBC3, VSIG2, SLIT1, IQCF3, CXCR5, LINC00301, B3GNT6, DMPK, CXCR2, FPR3, HAS3, HMGXB3, TEX55, SEZ6, MUC3B, GABRR3,
MYH13, ACTN4, KRT31, ZNF324B, AGXT, DSCAML1, ITK, ZNF727, CHRNA9, ARL17A, PRLHR, SAP130, JMJD1C-AS1, ITPR3, MIOX, MCM3AP-AS1, KRT23, CPLX3, ATP2C2, VNN2, KRTAP27-1, UTY, GALNT14, PGBDF, SPATA31F3,
MMP1, COL12A1, LOC284837, SPRED3, DLK2, TSPAN18, EXTL1, FLJ30901, DNM1P46, TEX10, SLC23A2, CPLX1, HTR2B, EPOP, CLDN1, NPAS2, PSD, SIK1, SPSB1, IGSF21, KRT1, KCTD12, YEATS2, KCNMA1, OSBPL10,
FHIP2B, WDR97, ITLN2, ARG1, GNG8, GRK3, ZNF385D, ADORA1, TDRD6, CACNA1E, PNKD, IRF2BP2, ATG16L1, CCN2, LARGE1, NOX5, ADAM2, LOC646513, LOC100132240, LRRC8E, KLF11, KCNN2, HTR1A, ADRA2A, PLAGL2,
LINC01096, DRICH1, LSG1, SIGLEC14, ADGRB2, MAP3K14, SOWAHB, ARHGAP44, PRDM15, LOC441455, KRT33A, TRMT9B, LDAF1, COMMD2, FGF10, PDE8B, PLVAP, ZNF780B, ZNF563, TMEM74, EFCAB5, HSPA12A, GDPD5, SLITRK1, ANKRD40CL,
DOHH, C6orf47, CLIP3, PPT2, DGKD, RUFY4, OR2M3, OR51A7, PROK1, MARCHF3, PLEKHA5, CGNL1, WHR1B, KRTAP4-8, KCNJ4, STAC2, ARHGEF28, TAB1, LMO7, CDH11, IQSEC2, COL16A1, SSMEM1, RIOX1, ATP1A1,
CCNA1, REXO1L1P, SPOP, CAPN14, SLC34A2, GBF1, PRB1, TMPRSS13, NDST1, H3Y1, NCKAP5, PPP1R10, AXIN2, IRF2BPL, GAS7, PIK3C2B, NPIPB15, ELFN2, HCRTR2, CPVL, OR10H4, PSMG3-AS1, TUBGCP6, SCUBE1, PSMB11,
DPF3, GDF6, COL20A1, KCNF1, MOGAT3, DPP4, CT47A11, OR52E2, MILR1, RGS6, TBX21, IGFALS, HPS4, PIK3R2, OR6T1, OR5D16, TEX11, MVB12B, PLAUR, EMSY, LRRC27, PTPN23, MGC12916, SLC29A3, STARD13,
EFNA5, MGLL, IFT140, PROKR2, KCNK1, TMEM145, C9orf57, OR11H1, SUSD6, HORMAD2, AGAP1, GOLGA2P10, STX17-AS1, ZMIZ2, PDZD2, MED13L, ZNF574, PARP10, TMEM213, NSMF, RPP21, MYO5B, MYO5BP2, CRYM, DNAJB12,
UGT2B17, TECPR2, ARHGAP39, TSHZ3, SPANXN2, USP6NL, FBXW7, FN3K, CISH, TREML2, LHFPL2, VENTXP1, OR4C11, OR2A14, GGTLC1, DGKG, KIAA0753, RPUSD2, TBC1D3F, SYCE2, SEMA6B, CDH24, COL15A1, WDR59, SLC12A9,
ADM2, CALCA, SLC9A3, NUP188, LRRC24, SLC26A11, KAZN, MEOX1, AHDC1, ZNF778, AGAP9, SLX9, CLPS, CRTC1, SLC35G1, HINFP, CABP7, SERTM1, MAU2, KCNMB4, SLC12A8, SPANXN4, DNMT1, OGT, CTNND2,
FBXL8, SEL1L3, PNMT, NOP56P2, MTRFR, LONP1, NCCRP1, FAM234B, ZFPM2, FAABTP, ADTRP, KCNK16, GOLGA2P11, PRPF8, ACSM2B, SACK1B, SLC25A42, PTPN7, PELI3, SERPINB2, TRAM2, MICAL2, NTRK3, GOLGA2P5, ETV4,
FREY1, CACNG3, SLCO1B1, DAP, RFLNB, TSEN54, OSBPL3, DNAJB2, IFT172, CDK18, PTPN5, KDM8, LINC01249, SLC4A8, ZNF780A, CCR2, OLFML2B, WNK4, CFHR1, LPAL2, TNRC6C, POP7, HTT, LINC00668, NRCAM,
GAA, OR2H1, CCDC144NL, SNHG17, DSEL, KRTAP10-9, CTRL, MAST2, KCNAB1, SPSB4, TTLL2, ARHGEF11, TRIL, PCSK5, CELA2A, SPRY2, EGFEM1P, KIAA1671, COL25A1, OVCH2, LMTK3, PRKG2, KCNK7, IFITM5, FBN3,
ZSCAN4, ATP2B2, TBX1, DISP2, NSUN5P1, POTEF, NIBAN2, LSM11, C11orf71, ARC, OR13J1, VGLL2, STK11IP, TEX56P, CCN4, BCL9L, KRABD3, RTN4RL2, SLC26A1, PLCL2, CEBPB, NLRC3, PIK3R6, SCUBE3, PRPF6,
SPATA16, COX19, EPPK1, DGAT1, LINC00304, LOC100287015, ZNF436-AS1, ADCY2, REX1BD, TTC39C, SWSAP1, AQP3, ZBTB3, CHD3, CRACR2B, MYPOP, TTLL12, COQ8A, ZNF609, AFDN-DT, CD37, KLC4, KRT4, ITPKA, TSPAN1,
OR2D3, DCAF10, GRIN3B, SPANXB1, INO80, PPP1R9B, NR4A2, ATP1A3, CARMIL3, IL36RN, POPDC2, OASL, IZUMO1R, GRP, KCNA6, C3orf85, QDPR, UBTFL1, ACOT6, SMCO3, SEMA3C, IRF8, IDUA, SEMA3F, JCAD,
WASF1, NLGN1, MATN1-AS1, PRDM10-DT, CLSTN1, GUCY1A2, PPY2P, GAFA1, SLC37A3, GLCCI1, ZNF732, LRRC63, HGS, RAB26, TSSK3, GHSR

Low expression (370):
PRMT6, FKTN, EEF1E1, SEC23IP, SMIM15, RIOX2, DIPK2A, MRPS31, RWDD4, PABPC5, DNAJC21, WARS2, MAPK10, DCUN1D4, NUDT18, CENPE, FANCM, TAMM41, ZNF101, DLD, TXNDC9, ETAA1, MTHFD2L, PSMA4, UBE2D2,
UFM1, RIT1, DPH3, FUNDC1, ZHX1, C3orf38, CROT, COMMD10, SETD9, SLC25A21, TMEM230, ETFA, LYPLAL1, VPS26C, STRAP, STARD3NL, ALG10, TPGS2, CAPN2, CMTM2, AKIRIN1, MFSD11, BMP2K, TMEM18, MKLN1,
SACS, PSMA3, STEAP3, IVD, LOC400684, DNAJA1, L3MBTL4, DARS1, TMEM254, SMYD2, TMEM47, PLA2G12A, ATP10D, FKBP3, ANKRD40, ZNF816, BRAP, ZMYM4, LEPROT, CCDC178, TYMSOS, BAG2, DSE, FPGT, FEZ2,
YIPF7, RAB4A, ZRANB3, PIK3R1, SLC6A16, BRMS1L, WDFY1, ICMT, NCAM2, NEK1, ALG14, SACM1L, IGSF11, XRCC4, TMEM182, ZNF75D, CYP1B1, BTBD3, CREM, PGK1, AIDA, ALG13, TNN, MRPL19, INTS13,
XPNPEP3, TRAM1, ULK2, PIGB, TMEM263, NTAQ1, MICU2, MKKS, SYAP1, NDUFB3, CDC37L1, OPA1, RAB3GAP1, ODR4, TMCO1, USP16, DCPH1, HSBP1, C18orf32, NMI, EAF2, SMARCA5, LINC00421, TMEM126B, TBC1D19,
ACSM3, FAM149B1, BPGM, MTRF1L, UBE2N, BCKDHB, TMED10P1, HOXB-AS3, PHAX, PRDX5, ZNF615, MB, HDX, NEK7, SNX2, CYRIB, NMD3, HSPA4L, RDH12, ACCS, NUDT15, SPCS2, PEPD, LIFR, MAGEA1,
YME1L1, PRSS30P, AKAP19, BIRC2, EMC2, LINC00515, RNASEL, PIGP, ACAD11, ANO10, UPP1, APOBEC3B, RTL1, ADAM15, PIGM, PRIMPOL, CHORDC1, TAF13, CNN2, HSD17B11, YES1, LAMTOR3, AZI2, NEK4, APOO,
FZD1, ZDHHC3, SGTB, DCTN6, FLVCR1-DT, FAM182B, COQ5, GALNT4, MET, DNAI3, KLHL42, NUP58, PSMD12, CDH8, SH3BGRL, MOB4, FBXO30, RUFY3, RDX, CCNYL1, DNAJB9, RAB10, RAP1B, MIX23, HIGD1A,
COX16, CCNG1, PHF11, CPOX, MBNL1, HOXA2, LOC388955, RAD21, DYNLT5, RORA, DNAJB11, TNFAIP8, NDNF, DPH3P1, POFUT4, CCDC25, PCOLCE2, FRZB, SEC22A, MDM4, GTF2H2B, LOC646050, PTH2R, CT45A6, GTF2E1,
DOK1, FLRT3, CA13, GLRX3, DKK2, PUDP, PURG, MGC16275, ZWILCH, ACTR2, PIGY, IMPA1, ID4, SNX18, IFIT5, ITGA6, CPAP, RMP64, WWP1, PRELID3B, CC2D2A, C1GALT1C1, MED7, CMBL, CDK14,
SLC22A6, PDK1, VBP1, BTNL2, AP1S2, ANAPC13, MORN1, OSTCP2, PRKRA, LPP, IFT70A, SULT1E1, CABCOCO1, HSPE1P7, VCX2, PPP1CB, PLD5, RAMAC, TDRD12, MST1L, DNAJC15, OSTC, ANG, ZMYND12, TMEM165,
CD59, KLHL12, GTPBP4, C5, NAP1L1, TM7SF3, UBE2F, MTRR, FANK1, USP8, SPANXA1, OR14C36, ANXA3, ECM2, KICS2, PLOD2, SPAG9, EDIL3, APRG1, CIMIP6, FBXL5, GK, PI16, ATP5PO, CCDC160,
PTCH1, TMEM267, ZNF561, TMTC1, FYTTD1, NIPSNAP3A, STOM, QRSL1, MYL6, PRKAA1, TMEM135, S100A4, DTD1, DNAJC10, ATP6V1G1, CTSO, ACADL, ROR2, ARF6, ABI1, CADPS2, RAP1A, RCBTB2, YWHAE, APOOL,
EEA1, TSC22D2, ATP5PB, ATP5MG, TENT5B, PPP2CA, MTHFD2, SP4, DYNC1LI1, SLC7A11, PROC, CREB1, ORMDL2, PRRG1, EYA4, ZNF658, HTATSF1, SLMAP, MRPS15, SEC24B, OGFRL1, LRRN3, LRRN1, SUCO, HDDC3,
CNN1, P4HA1, CHLSN, LOC728613, HSPA14, ADAM9, LRRC2, MROH1, THNSL1, CEBPG, CRLS1, COMMD8, WBP1L, SLC39A10, HTR2C, TBC1D9, POLR2M, TTBK2, PRKN, SLC25A20
